Organism: Homo sapiens
Source: SignatureDB (Staudt laboratory)

Genes (18):
- ARPC1B
- CKAP2
- FAM20B
- IGHG1
- IGHV1-69
- JCHAIN
- IGKC
- IGKV1D-13
- IGL
- IGLJ3
- IGLL3P
- IGLL5
- IGLV@
- CXCL8
- IVD
- LOC91316
- NTN3
- SKAP2

Gene list: IMMUNOGLOBULIN NODE2868
